Organism: Homo sapiens
Source: Rat Genome Database disease ontology annotations
Evidence codes: IAGP association of genotype and phenotype

Genes annotated directly (1):
- FAM177A1 (family with sequence similarity 177 member A1): IAGP from ClinVar; IAGP from OMIM

Disease: neurodevelopmental disorder with white matter abnormalities and gait disturbance
An autosomal recessive intellectual developmental disorder characterized by macrocephaly, global developmental delay, impaired intellectual development, seizures, behavioral abnormalities, hypotonia, and gait disturbance that has material basis in homozygous or compound heterozygous mutation in the FAM177A1 gene on chromosome 14q13.
Identifier: DOID:0070820
Synonyms: NEDWMG
Parent terms: is a autosomal recessive intellectual developmental disorder; is a Neurologic Gait Disorders; is a Nervous System Malformations
